Organism: Mus musculus
Source: Alliance of Genome Resources curated wild-type expression
Aspect: anatomical structure

Genes expressed here (53):
- Sfpq (splicing factor proline/glutamine rich (polypyrimidine tract binding protein associated)): (TS28, immunohistochemistry) PMID:21444682; (TS28, immunohistochemistry) PMID:22718948; 1 more
- Mapk1 (mitogen-activated protein kinase 1): (TS28, western) PMID:28973166
- Dsc3 (desmocollin 3): (TS27, RT-PCR) PMID:28973166
- Cdh13 (cadherin 13): (TS27, RT-PCR) PMID:28973166
- Krt13 (keratin 13): (TS27, RT-PCR) PMID:28973166
- Pgc (progastricsin (pepsinogen C)): (TS28, RT-PCR) PMID:34391772
- Malat1 (metastasis associated lung adenocarcinoma transcript 1 (non-coding RNA)): (TS28, RNA in situ) PMID:22718948
- Krt14 (keratin 14): (TS27, RT-PCR) PMID:28973166
- Jaml (junction adhesion molecule like): (TS27, RT-PCR) PMID:28973166
- Dsg1c (desmoglein 1 gamma): (TS27, RT-PCR) PMID:28973166
- Krt5 (keratin 5): (TS28, western) PMID:28973166; (TS27, RT-PCR) PMID:28973166; 1 more
- Neat1 (nuclear paraspeckle assembly transcript 1 (non-protein coding)): (TS28, RNA in situ) PMID:22718948; (TS28, RNA in situ) PMID:21444682; 1 more
- Mpzl3 (myelin protein zero-like 3): (TS27, RT-PCR) PMID:28973166
- Klk8 (kallikrein related-peptidase 8): (TS28, RNA in situ) PMID:9487112
- Flg (filaggrin): (TS28, northern) PMID:11572870
- Kit (Kit proto-oncogene receptor tyrosine kinase): (TS28, western) PMID:28973166
- Nos1 (nitric oxide synthase 1, neuronal): (TS28, western) PMID:28973166
- Etv4 (ets variant 4): (TS27, RT-PCR) PMID:28973166
- Nono (non-POU-domain-containing, octamer binding protein): (TS28, RT-PCR) PMID:22718948
- Lrig1 (leucine-rich repeats and immunoglobulin-like domains 1): (TS28, immunohistochemistry) PMID:30323305
- Uchl1 (ubiquitin carboxy-terminal hydrolase L1): (TS28, immunohistochemistry) PMID:28973166; (TS28, western) PMID:28973166
- Spag1 (sperm associated antigen 1): (TS28, northern) PMID:10527845
- Sprr1b (small proline-rich protein 1B): (TS27, RT-PCR) PMID:28973166
- Sbsn (suprabasin): (TS28, immunohistochemistry) PMID:32884021
- Akt1 (Akt serine/threonine kinase 1): (TS28, western) PMID:28973166
- Mapk14 (mitogen-activated protein kinase 14): (TS28, western) PMID:28973166
- Cblif (cobalamin binding intrinsic factor): (TS28, RT-PCR) PMID:34391772
- Sprr2e (small proline-rich protein 2E): (TS27, RT-PCR) PMID:28973166
- Krt6a (keratin 6A): (TS27, RT-PCR) PMID:28973166; (TS23, RNA in situ) PMID:21267068
- Cobl (cordon-bleu WH2 repeat): (TS27, RT-PCR) PMID:28973166
- Gpnmb (glycoprotein (transmembrane) nmb): (TS27, RT-PCR) PMID:28973166
- Ca13 (carbonic anhydrase 13): (TS23, RNA in situ) PMID:21267068
- Hrnr (hornerin): (TS28, northern) PMID:11572870
- Clpb (ClpB caseinolytic peptidase B): (TS23, RNA in situ) PMID:21267068
- Itgal (integrin alpha L): (TS27, RT-PCR) PMID:28973166
- Cd44 (CD44 antigen): (TS27, RT-PCR) PMID:28973166
- Wnt4 (WNT family member 4): (TS27, RT-PCR) PMID:28973166
- Cgref1 (cell growth regulator with EF hand domain 1): (TS27, RT-PCR) PMID:28973166
- Bmp6 (bone morphogenetic protein 6): (TS28, RNA in situ) PMID:2481605
- Art1 (ADP-ribosyltransferase 1): (TS23, RNA in situ) PMID:21267068
- Krt16 (keratin 16): (TS27, RT-PCR) PMID:28973166
- Ntf3 (neurotrophin 3): (TS28, knock-in reporter) PMID:20387078
- Fos (Fos proto-oncogene, AP-1 transcription factor subunit): (TS27, immunohistochemistry) PMID:1909952
- Adam8 (a disintegrin and metallopeptidase domain 8): (TS27, RT-PCR) PMID:28973166
- Asprv1 (aspartic peptidase, retroviral-like 1): (TS28, RT-PCR) PMID:16837463
- Mapk3 (mitogen-activated protein kinase 3): (TS28, western) PMID:28973166
- Trp63 (transformation related protein 63): (TS26, immunohistochemistry) PMID:31345929
- Msi1 (musashi RNA-binding protein 1): (TS28, immunohistochemistry) PMID:16287482; (TS27, immunohistochemistry) PMID:16287482; 2 more
- Mki67 (antigen identified by monoclonal antibody Ki 67): (TS28, immunohistochemistry) PMID:16287482; (TS26, immunohistochemistry) PMID:16287482; 2 more
- Arf6 (ARF GTPase 6): (TS27, RNA in situ) PMID:21069828; (TS28, RNA in situ) PMID:21069828
- Hdac8 (histone deacetylase 8): (TS23, RNA in situ) PMID:21267068
- Tubb3 (tubulin, beta 3 class III): (TS28, western) PMID:28973166
- Dsg3 (desmoglein 3): (TS27, RT-PCR) PMID:28973166

Further genes annotated to more specific terms (23):
- Acta2 (actin alpha 2, smooth muscle, aorta)
- Akr1c6 (aldo-keto reductase family 1, member C6)
- Anxa8 (annexin A8)
- Arf4 (ARF GTPase 4)
- Atp1b1 (ATPase, Na+/K+ transporting, beta 1 polypeptide)
- Axin2 (axin 2)
- Braf (B-Raf proto-oncogene, serine/threonine kinase)
- Cdh1 (cadherin 1)
- Epcam (epithelial cell adhesion molecule)
- Fosl2 (fos-like antigen 2)
- Gja1 (gap junction protein, alpha 1)
- Gpx2 (glutathione peroxidase 2)
- Hoxa11 (homeobox A11)
- Hoxa11os (homeobox A11, opposite strand)
- Krt10 (keratin 10)
- Krt15 (keratin 15)
- Lgr5 (leucine rich repeat containing G protein coupled receptor 5)
- Lypd3 (Ly6/Plaur domain containing 3)
- Mst1 (macrophage stimulating 1 (hepatocyte growth factor-like))
- Serpinb5 (serine (or cysteine) peptidase inhibitor, clade B, member 5)
- Slc2a1 (solute carrier family 2 (facilitated glucose transporter), member 1)
- Tacstd2 (tumor-associated calcium signal transducer 2)
- Wnt5b (WNT family member 5B)

Structure: stomach proventricular region
Identifier: EMAPA:17627
Synonyms: forestomach
Parent terms: is a stomach region; part of stomach
Child terms with annotated genes: stomach proventricular region mesenchyme (1); stomach proventricular region epithelium (26); stomach proventricular region lumen (3); stomach proventricular region mucosa (26); stomach proventricular region muscularis (1)
